Organism: Homo sapiens
Source: Enrichr library PFOCR Pathways 2023
Set type: genes read from a pathway figure of a published paper
Resource: https://pfocr.wikipathways.org/

Genes (10):
MAK, SMAD4, SMAD9, ANGPT2, SMAD5, SMAD1, BMP10, PTEN, SRC, ENG

Set: PMC6945546 F3
Study: PMC6945546
